GO term: L-valine:2-oxoglutarate transaminase activity
Species: Gallus gallus
Database: Gene Ontology annotations
Description: Catalysis of the reaction: L-valine + 2-oxoglutarate = 3-methyl-2-oxobutanoate + L-glutamate.
Identifier: GO:0052655
Synonyms: L-valine aminotransferase activity; L-valine-2-oxoglutarate transaminase activity
Parent terms: is a branched-chain-amino-acid:2-oxoglutarate transaminase activity
Aspect: molecular function
Evidence codes: IBA biological aspect of ancestor

Genes annotated directly (1):
- BCAT1 (branched chain amino acid transaminase 1): enables, IBA
